21205295-TableS1 (part 2 of 2)
Homo sapiens, Harmonizome dataset GeneSigDB Published Gene Signatures

Study: PMID:21205295
Link: http://genesigdb.org/genesigdb/signaturedetail.jsp?signatureId=21205295-TableS1
Set type: PubMedID
Association: gene-PubMedID associations by PubMedID of publication reporting gene signature
Measurement: association by data aggregation

Genes, continued:
RRAS, ELK3, ARHGEF7, NOSTRIN, KIF6, DDR2, CDKN2A, H4C12, NPY1R, SERINC3, B3GNT4, UGT2A1, SLC16A6, AMOT, UNG, MS4A1, NUP155, DMBT1, STK40, SERINC5, CELF3, CASP6, SPATS2, SAA3P, ETS1,
GSDMA, LMTK1, BTLA, CLDN7, SBK1, ADAMTS10, ADGB, TBX5, H1-4, APOD, SFTPA1, DNAI3, LRRC8A, TXLNB, OTUD7B, PRUNE2, EPN2, TPPP3, SAMD4A, LDB2, PDLIM2, ARHGAP23, PPIL1, SLAMF6, SMC4,
FRMD3, SERPINF1, SCG2, PYCR3, SNAI2, NOCT, GNA14, PROM2, JAML, FIBIN, ZNF420, HOXB3, FAM111A, RACGAP1, VASN, L3HYPDH, ZMAT4, EFCAB10, PLCB2, RANGAP1, PRDM1, RFX3, RNF141, ANGPT2, IKZF2,
SPTBN2, SLC6A14, GSAP, GAS1, GP1BA, ZCCHC18, ATAD5, PAM, NOTCH4, DYNLT1, MTPN, HMGCS2, TOP2A, SPAST, NPR1, SNAPC3, HCK, SEMA3B, C1QTNF1, SCGB1C1, DNM3OS, CPNE5, PLEKHA2, CEP89, TBC1D2B,
JADE2, WRAP73, HLA-DOA, CFAP144P1, AKT3, PGAM2, DNAJC6, CDKN1B, PEAK1, CLDN1, ARHGEF9, KIAA0232, RRM1, MRE11, MAP1A, PHF24, NECAP2, CCNF, HIRIP3, CLEC4G, FKBP11, USP29, MCM6, ST8SIA5, TTC6,
LUZP1, PRDM8, GABPB1, MND1, IL16, PRPS2, CFAP251, PFKFB3, MYH4, NRP1, MAML2, LIMS1, CYSLTR2, MPHOSPH9, CST6, PTRH2, PTPRZ1, DTYMK, TLN2, RBFOX1, NUP93, C2, PAPPA, HFE, CDK1,
SMIM10L2A, RHOBTB1, CSRP1, ADCYAP1R1, QTRT1, CPAP, OIP5, SPON1, KLHDC8A, NECTIN3, ENO4, STAP1, SLC35D3, IQUB, OSTF1, CELF2, CBLB, TNFRSF13C, CFAP161, TDRKH, PRIM1, KNSTRN, EME1, ITGAL, KIF21A,
SNED1, SHISA4, RIOX2, TOGARAM2, DEF8, HAMP, ESPL1, GHRL, KLRC2, CPN1, CLIC5, PSRC1, PRMT3, IRF8, SNRNP35, LYL1, DNAH1, SLC35F2, TFDP1, PSD, SERINC2, SYNPO, PTPRE, XRCC1, TMEM232,
FAS, FABP12, KANK4, IGF2, LY6H, ST6GALNAC6, MTM1, NOXA1, DPYD, ZCWPW1, CASTOR2, BMP6, PRND, ACAD10, TRIP10, RARB, ZWINT, TRIL, MYCL, FBXO30, HSPH1, TCP11L2, CLEC4C, BCL9L, RAG1,
RRM2, CGRRF1, GIMAP1, DOK1, GALNT3, MIS18A, MYLK, MAST1, PRKRIP1, FKBP4, MYO1G, FSIP1, RHOT2, CSF1R, CAT, FCGRT, PICK1, ABCA6, SLC35A2, DEDD2, HOXA3, TSPYL5, DPT, TDP2, CYP26B1,
NBEAL1, METRNL, PLD4, CDYL2, TRIM17, DSP, COL18A1, UPB1, AGMO, APH1B, CYP51A1, H4C16, CCN3, DNAJB13, ILDR2, NCAPD3, LRRC42, FGFBP1, ZNF641, SBSN, AIG1, NKD2, RASA3, KIF23, CD8A,
ZFP36L1, PAPSS2, CXCR6, SMURF2, GRK4, HYDIN, LRP2BP, PRG4, HACD4, ADGRL1, CHAD, TCF21, TMEM245, ERG, RASAL2, THSD1, DCBLD1, MORN4, CECR2, PCYOX1L, STAG3, SLC23A1, ECT2, PAK1, HHEX,
RASA4, H4C4, HPN, RGL3, RFWD3, MEFV, CPED1, SASS6, NNAT, SLC14A1, ABCC3, IL1B, OMD, PRSS8, MMP9, SLC4A4, MAP3K15, DACT1, HMGCR, SLC7A6, IRAK2, CALD1, TBC1D8, CDCA8, PLXND1,
SLC35A5, PLSCR4, SPCS3, PCDH19, PHACTR3, CRMP1, C2CD4A, GALNT4, ACAP1, TTC16, ASPNAT, MAPK8IP2, FCRLA, EFNA5, PRKG1, LAMP2, TSKU, CTTNBP2, IRAG1, TNXB, TMEM179, POMC, BRCA2, APLP1, LDHA,
FBXL13, AHI1, PPIL6, SSRP1, INPP5D, TNS2, TRPC2, ELAVL2, GALNT15, SLC29A2, SFT2D2, ADAMTS9, VAT1L, HLF, ACP3, SNTB2, VWC2L, AZIN2, NDC1, DUSP26, VAMP5, COPG1, TUBG2, PHYHIP, ADAMDEC1,
PPM1E, MYO6, KRT15, RASGRP3, PSAPL1, PLCG1, SPATA17, PURB, MORN5, NQO2, CLK1, ADO, PDE4A, PLLP, TIPE1, HMGA1, NSD2, SLC43A3, ARSJ, SEL1L3, GSTM1, ASPHD2, EPS15, MYB, SLC25A18,
RBMXL2, PROK2, PRKD3, CASP1, STRBP, FLRT2, EHF, LRRC34, H2AX, SSTR4, DNAH5, CAMSAP3, GRTP1, PECAM1, UNC13A, WSCD1, SDC2, RECQL4, ASGR1, IL2RB, CSRNP2, LNX1, CBR3, TCTN2, TMEM140,
GIT2, SLC38A4, PTPRG, GFOD1, NUP62CL, ST7, MKRN2OS, NFAM1, GABRA4, CXXC4, RBFOX3, PPBP, POLR3K, TENM4, ABI3, F2, IL13RA1, ASCL1, VNN1, VDR, TEX101, BNC1, DYNC1LI1, PRSS12, BOC,
PIK3CG, LRRC8D, FOXC1, ADAMTS8, STAMBPL1, CYP2S1, IGFBP5, TRARG1, SOX11, ITGB3BP, CD22, TGFB1I1, ARID4A, C1QTNF4, C11orf97, ZKSCAN1, PEG3, TLR7, PCYT1B, PMS2, PCDHB7, MARCKSL1, ABHD14B, FECH, SPRR1A,
CRISPLD1, DNAH9, ATP13A4, KLK1, ATCAY, GRIA1, LHX6, PDXK, FGFR1, ARL5C, AGFG2, UCHL5, SFXN2, SIX4, SMARCA1, FCHO2, TUBG1, SELENOH, PON1, RSPH4A, RASSF5, INSYN2A, CHAC2, MBOAT2, CDH22,
IGSF1, ITM2B, ADAM18, SMC6, GLP1R, ACSS1, EFNB2, LYZL4, APH1A, JAK1, RASGRP2, LEO1, KIFC1, RPSA, CDK5RAP2, JMY, TNFSF10, DSE, MYL4, LRBA, NPTXR, FUCA2, CFAP58, PLIN1, CIAPIN1,
GPBP1L1, SPSB4, GM2A, DCAF8, XIRP2, CMYA5, TAL1, GIMAP6, AGBL2, H4C14, BIRC3, PBK, CEP55, DGKQ, SLC26A4, SRGN, DDIT4, ERH, ARRDC3, FLNC, CYP4F2, TGFB2, MTBP, TTN, YBX2,
RSPH10B2, FBXL7, CFAP157, USP37, ATG14, SGIP1, GPM6A, TEX15, GATA6, PON2, SEMA3G, FMO3, P2RY12, EPHB4, PI4KB, F5, TTC21A, CIMAP1B, COPRS, SCN3B, ALDH18A1, ABHD4, HEPACAM2, NOVA1, PEX5L,
SH3BP5, NEK2, CAVIN4, ANGPTL2, CSPG5, CXCL9, GPAT2, GRAP, SLAIN1, SCIN, FLT3LG, TMEM45A, TLCD3B, SULT1A1, GEMIN6, EPHA4, UGT8, SEZ6L2, GPR119, MAD2L1, FCHSD2, SFI1, DHRS13, NONO, CALN1,
COLEC12, LARGE2, SLC41A2, SYCE2, CCDC191, DIMT1, SMIM5, TTC22, HES6, SYN2, SFMBT2, SVIP, GPAT3, SLC2A6, PPFIA3, NELFCD, CENPH, MEIS1, TMEM44, RIGI, KCNK5, CHPT1, KRT78, CCNB2, CKAP5,
MYOM1, PRR5L, CLCA3P, QKI, TCHH, SLC36A2, CAV2, COL14A1, PCP4L1, HLA-A, DLGAP3, ANKRD44, ALDOC, EFS, OLFML3, SLC4A1, DEAF1, SEC14L4, LRFN4, DAPL1, SGO1, DSG2, ICAM5, OTUD6B, CYP7B1,
KIAA0825, CBX8, HEBP2, ZNF428, SPEF2, GJA4, PDIK1L, KCNH3, MYCT1, DOCK1, TSPAN5, RGMB, MYO5C, NFE2, NEURL1, PPP3CB, HOXB5, APLNR, CDKN1A, CNOT12, APOBEC4, FANCC, CHRNB1, KLK3, PLXDC2,
SEMA6A, BDH2, CFAP57, ETFBKMT, DLL3, GREM2, SNORD123, ANKRD13B, KIF13A, GEN1, LRRC61, CASP4, SH3RF3, GPRASP3, ODAD4, PURG, SBF2, TRAIP, BCL2L2, HNRNPAB, MYL1, CAMK1, ST6GALNAC5, ALMS1, COLGALT2,
LTBP1, ANKRD1, CLSTN3, LEF1, ADRB2, MXRA8, HOXA5, ITGB6, TSPAN2, SCARF2, SUSD2, PCSK1N, SELL, GSTT1, ERICH3, EVI2B, COL8A1, FABP2, JHY, CCN1, DCAF12L1, FAM241B, SCUBE2, NT5E, HSPB3,
NMRK2, RAP1A, FFAR2, SIM2, KANK2, CFAP20DC, PLEKHS1, ADGRA2, CIART, CFH, KCNS3, ASPA, TOX, FBXL18, VPREB3, SNHG11, SPART, AGRP, FZD3, SSH2, CD79B, ADAMTSL5, CENPL, RAD21, TMOD1,
ISM1, GNAI1, TRPM6, CMSS1, VTN, DOCK8, WWC2, DOCK9, PITPNM3, SPACA1, ANKH, GPRC6A, GBP7, PDXDC1, GCK, EVC2, BLM, DTX4, SPHK1, PITPNC1, RCBTB2, CCDC73, SAMHD1, THUMPD2, DRC3,
MIA2, VCAM1, ACTN3, GRB7, FOXA2, POLD1, ACKR4, STMN3, CDK6, SYNJ2, ANKLE1, LIMCH1, TMEM191C, SEMA3D, CHL1, RTL8B, GNB4, BANK1, CLDN18, MXD3, CHRDL1, INPP5J, LCTL, GOLGB1, CCDC180,
ANXA3, FOXA1, CENPS, SPATA18, ANKS6, SOBP, ITPR3, IGHM, CPT1A, DBF4, GSTA1, NOTCH2, EPCAM, MCM4, PRICKLE2, TMEM164, FXN, CNTROB, NDRG4, HOXB7, CSF2, MAGIX, PODXL, ALPK3, CIMAP3,
PTPRO, HIGD1A, CENPV, CYBB, GUCY2C, ENTPD2, CD244, TTC12, CDH15, UCHL3, PLN, RECQL, CLCA1, BCL2L1, ARC, RAP1B, RNF43, GNAZ, ABCA4, IL17RD, PGBD5, KIF7, EPHB3, SH2B3, PMP22,
C1orf159, DDC, MLXIPL, KIAA0408, CCDC88A, MEOX2, MICALL1, IGLC3, NME1, ARRDC4, HLA-DQB1, USP1, DSCAML1, TNNT3, AFDN, TBX1, CDC25B, ARL6, MYCN, SLC4A3, INTS7, LATS2, JAG2, ASPM, PRICKLE1,
CELF6, LRP4, LANCL2, MERTK, CD52, PLAGL1, TONSL, HYCC1, SMYD2, CTNND1, UBASH3B, ADGRB2, ALDH6A1, EVA1A, FBXO5, IL33R, MGST1, SPRED1, TMEM204, SH3YL1, DNASE2, HSD17B11, CEP97, SNORD86, CES1,
MFAP2, HIP1, NEURL3, PCGF6, RASSF8, IL36R, SLC27A6, P3H2, KLRD1, CTNND2, LRRK1, LCORL, RARG, PLA2R1, DCLK2, SH2D3C, PDYN, BOK, MR1, B3GALNT1, ADAMTS1, CFAP100, FGF7, DNAH12, GMDS,
CLEC2D, CCNE1, HOATZ, HPSE, ICA1L, PPP2R2B, AOAH, TMEM163, GDF10, MCHR1, SCO2, TRIM29, DRC1, ITGAM, ROPN1L, TMEM171, EML5, NETO2, MYLK4, POLR2L, EIF4EBP2, DIPK2A, RAB3B, SLC35F3, OLFML1,
AJAP1, SMAD6, CEACAM1, PCDH9, GIMAP3P, GTF2IRD1, SP100, AGO4, CLEC1A, STAU2, NKG7, SLC16A5, MCOLN3, PPP1R27, SAXO6, AMPD2, SCN2B, CLEC6A, RDH10, SH3TC1, LRRN3, TNFRSF13B, AFAP1L1, CFAP44, DNAAF4,
GBP5, RBM28, PEAR1, SMIM3, ITGA5, WNT5A, SLC1A1, PPM1F, ETNK2, ABRA, FCER2, CRCT1, ADRA2A, C4orf46, FNDC5, TAFA4, ALG13, ZGRF1, FBLIM1, POLA2, HAUS6, DAG1, NCAPG2, MSN, SEPTIN3,
PER3, ENC1, TMEM54, D2HGDH, KRT14, ELOVL7, ZRSR2P1, GSTK1, PRODH, DSN1, SLC7A3, GATA2, PAQR6, ITIH2, SPIN2A, ICAM2, CDCP1, SLC5A8, GIN1, SUSD3, C1QTNF12, STXBP1, ACE2, TUBGCP3, ALOX12,
GP5, SMO, MSRB3, HYAL2, PSMA8, SLC16A9, DNMT3A, NREP, NUDT16, CPSF2, ITPR2, AZIN1, ANGPT1, KITLG, ARL4A, SLC15A2, ZDHHC20, CSTA, TEDC2, FJX1, ARHGEF6, ZNF503, RAB3IL1, TNFRSF17, CBFA2T2,
SULF1, LMNB1, TENM1, BTBD17, PILRB, HEY1, STAB1, FAM81A, AURKA, AGPAT5, CBX5, CFLAR, LPIN2, COL22A1, CNR2, LCA5L, DNAJB4, CDC42EP2, SRSF1, CD86, POFUT3, GBP1, MPZL1, ADAM5, STUM,
CAMTA1, MZB1, MYO1D, CCSAP, PTER, KCNK1, ESAM, ABHD10, SFPQ, ALB, EPHX1, DLK2, DCXR, UBE2C, CPT1C, EMCN, RBP1, ZNF827, SLC11A2, SLC6A2, SBSPON, PPM1D, NINL, SCN8A, FBXL15,
CITED4, NRXN2, EPDR1, PDGFB, TENT4A, SPC25, HMGN3, ZNF704, NPR2, E2F2, PLVAP, CUEDC1, GSDME, SOX2, AREG, TRMT61A, CDCA7, AHNAK, C1orf174, OSBPL6, PXN, CRLF3, ZEB2, SAXO2, THBS3,
GSTM3, LTB, STARD3NL, PLCB1, HMGN5, SMPDL3B, ART5, BCL11B, NRROS, ZDHHC17, RPA3, ZFAND5, MTUS1, ZMYND15, USHBP1, CDKN3, EGF, COL4A4, LST1, SOX18, IL17RE, PIF1, PRDM15, ACOT1, NGLY1,
CERK, GRAMD2B, CA4, PLOD2, CFC1, PREX2, CCNB1, MTMR10, IRGM, HJV, CYP4F8, BEND4, SLC2A10, TYRO3, CASTOR1, EEF1A2, TMEM243, IGFALS, SLC12A2, LPXN, PARP3, CD55, S100A8, DGKH, ASNS,
HLX, PUS1, JAKMIP1, RRAGB, DCTPP1, TAF7, PIK3R1, TBX2, EHD2, MUTYH, FIGN, NALF1, RND3, PMF1, GALE, GPSM2, FGFR4, IL1RAP, GBP6, ASPRV1, FIGNL1, TBXA2R, DYNLRB2, IL27RA, SLC7A10,
CCNA1, CBFB, RAB34, SLC26A2, COL8A2, DYNLT4, CYRIA, ADGRL4, SERPINB12, PSAT1, ABCG4, KCNAB2, CTHRC1, AK7, SULT1D1P, HEATR5B, RTP3, CADM4, RND1, PASK, BMP3, TMEM212, LMO7, CCDC85A, NRTN,
CRYBG1, GNAI2, ANO9, PLEC, BEX2, B3GNT3, FXYD6, PTMA, GMNN, ITGB1BP2, SIGLEC10, PAG1, ASAP1, ANKRD24, SDSL, CACNB4, ADAMTS6, FZD8, NCAPH, MACF1, SUGCT, FKBP10, TSC22D3, FOXM1, MRPL47,
THNSL2, HUNK, TCERG1L, HES1, CALY, BGN, NCAPG, TFPI, NIPA1, HOOK1, CXCR5, PAX1, ILF3, IDH1, RASGRP4, SPAG5, RUNDC3B, CDCA5, LTA, NRG4, KREMEN2, CLXN, SOWAHC, KLF2, JDP2,
ADAP2, RBBP9, ADCY2, MAPRE2, ABCD2, BCL2, SEMA6D, MSANTD3, TSHZ2, H1-5, NAGS, SCML4, PABIR1, CYSRT1, CD93, YPEL1, LRRC17, FOXK2, VEGFA, KIF14, HOXA9, RPL3L, INPP5K, TRIM16, C10orf53,
RCSD1, PTBP1, IGSF8, LPAR3, CTTNBP2NL, MEIG1, VSNL1, DZIP1L, LRG1, CFAP276, SQLE, DUS1L, LOXL2, GPR37L1, KIF11, NUDT7, FAM171B, CEMIP2, MRC2, CLCA2, TXLNG, EVA1B, CPNE8, MDH1B, MXRA7,
TMEM71, CALHM2, BDH1, VASP, AIF1L, MMP28, MPL, MLXIP, PDE2A, SYTL4, SLC25A45, POLE4, RAN, NUCKS1, ADCY8, TMEM198, KCTD8, CLIC6, BTK, ABCA1, DNMT3L, AGTRAP, MB, SMC2, NCAM1,
HOXA7, ABCG2, P3H3, SHANK2, TPD52, RFTN2, MOCOS, PCSK1, CAVIN1, IER3IP1, SRPX, MYH11, CD19, INTS11, EFHB, NAPEPLD, FAM227A, GVINP1, RUNX1T1, CACNA1D, IFI16, PLA2G4A, FOXRED2, FKBP7, MLLT11,
FBP1, NKD1, EXOSC2, CHST14, C18orf54, SLCO4C1, THRB, FXYD3, BRIP1, BEX3, DOK4, NISCH, CCDC146, CD38, AMOTL1, SYT9, TRAM1L1, GP1BB, TMEM25, PARD6A, NUDT11, ADH1A, RADIL, ZBTB12, ENTPD3,
NRAP, PLSCR3, NYAP1, TMOD3, ASF1B, PLXNA3, EMP1, FMO4, IFNG, POGK, PKP1, ATP8B1, ARL15, CACNA2D1, DAGLA, TMC7, LCE3C, SNTG2, SORBS2, PIP5K1B, TUB, UBE2S, RAB30, POLH, SULT4A1,
ANO1, CRY2, GCHFR, CFD, TRIM59, SLAMF7, NPR3, PRG2, PDLIM5, BRI3BP, STK36, MYO18B, GPNMB, FKBP2, KDSR, KIF18A, MYH1, HCN4, MAP3K6, SPINK5, IGHG1, EDNRB, SRD5A1, HMGB2, SOX7,
MSH6, HDAC9, PACSIN1, ZIK1, SCAMP5, TMBIM1, IRAG2, DDAH1, AGTPBP1, TPH1, DOCK4, MAPK13, UBALD2, ARAP3, CRYBA2, ZBED4, SCARF1, SHE, SHCBP1, BPHL, RBPMS2, CAMK2N2, LAYN, CENPN, LARP1,
ALS2CL, SLC6A15, C2CD4B, PALM2AKAP2, TCFL5, RUSC2, SLC22A14, PODXL2, LITAF, MARCO, DYDC2, CNTLN, CST7, SPINK2, ABLIM1, TSPAN7, ABCA5, TMEM130, TPX2, BMP4, PBX4, FLI1, GABRP, ITGA3, EDAR,
SERF1A, EEF1AKMT1, ARL5B, MATCAP1, CMAHP, KIFC3, CNIH2, DOC2A, TMPRSS5, HACD2, GPR179, AKNA, RPP25, ERI2, ST8SIA6, BUB1, PCDHA1, PER2, ADGRE5, AMIGO2, MRPL41, ASPHD1, SPPL2A, ANKRD23, TUBB4A,
KLC1, SCG3, FAM107A, NID1, ELF3, SH3PXD2A, PEX11A, THBD, SIX5, SNRPF, HOXA4, CNN1, BNIPL, CLEC1B, MYLK2, IL15, PRKG2, ZPBP2, TMEM35A, DTL, MELK, MAOA, CDH4, LAMB3, CFAP126,
SRRM3, KIF21B, TBL2, HDAC7, TNIK, CFAP206, PROX1, RGS6, SLC38A5, ARHGDIB, KLHDC10, IFIT1, TMPO, IQGAP2, PRC1, MSH2, SLBP, MYL3, ATF7IP, CRTAM, WNT3, CPNE7, CHST15, TMEM98, ZNF474,
FRMD6, CALCOCO1, KATNAL1, FER1L4, EBP, CENPE, FGD1, CX3CL1, SKP2, SCRN1, FRAT1, TMPRSS4, CNTF, RALGPS2, MIR25, NCK1, FANCI, DMD, SLC16A2, LCE1D, FAM216B, DAB1, KIF2A, FADS3, DAW1,
MAD1L1, YDJC, SOD1, SEMA3A, NIBAN1, PRR18, MME, NCOA7, SYNPO2, SERPINB10, KDR, CARTPT, STYXL1, RPE, HMCN1, GTF2IRD2, GCH1, ADGRF5, SPIB, BMPR2, PLSCR2, INSM1, PXDC1, MAFF, BAIAP2,
ST6GAL1, KLHL13, LMBRD1, STK25, FGF18, CYFIP2, CHTF18, PLCE1, SLC44A4, CELF5, PANX1, GGT7, STARD8, CEP76, GINS1, PDLIM7, TDRD5, FAM110D, CFHR2, TEAD1, KIF20A, HOMER2, TMEM182, NF1, TMEM100,
CLCN1, SLFN5, PAGR1, WNT3A, RB1CC1, IGSF10, H3-3A, RBBP8, CRACR2B, LIPG, C8orf34, COL6A1, TLCD3A, CPQ, CDC42EP3, CASP12, KLF9, MYL12B, KCNMB2, NFE2L2, H1-10, CD180, CIMIP2C, BCL7C, CSAD,
PCP4, NCF4, ZFYVE26, MEDAG, SPACA6, PLCL1, USP31, KCNJ6, ZBTB7C, STX3, MPPED2, STK10, MCTP2, SNCA, MYADML2, RNF215, SLC43A1, HECW2, TPST2, ALAS1, RTKN2, PLK5, WDR93, EPHA2, PHYKPL,
SNTN, SH3GL3, MIR152, FLT1, ERCC6L, ENTPD1, EPAS1, RCC1, AMOTL2, FLVCR2, DISP2, TMEM158, KCNJ3, ENO3, PIDD1, KCNT1, ANTXR1, TANC1, ARHGEF12, STMN2, LDAF1, GRIP1, HOXB2, MATN4, PARP1,
XDH, FAT4, PLEKHG1, DNAJA4, MEIS2, APOBEC2, TJP2, GHR, SHANK3, FMOD, ACCS, P2RY10, GATA5, UBE3D, GINS2, SEC14L3, CD83, PGF, HLA-DOB, SASH3, OBI1, PRDX6, CACNA1S, NUF2, IDO1
